Organism: Homo sapiens
Source: miEAA, miRTarBase mature

microRNAs (2):
- hsa-miR-124-3p
- hsa-miR-21-5p

microRNA set: FMOD
